Organism: Mus musculus
Source: Alliance of Genome Resources disease annotations
Evidence codes: IEA electronic annotation

Associated genes (1):
- Tubb5 (tubulin, beta 5 class I): implicated via orthology, IEA based on TUBB (Hsa)

Disease: complex cortical dysplasia with other brain malformations 6
A complex cortical dysplasia with other brain malformations that has material basis in autosomal dominant inheritance of heterozygous mutation in the tubulin beta class I (TUBB) gene on chromosome 6p21.
Identifier: DOID:0090136
Synonyms: CDCBM6
Parent terms: is a autosomal dominant disease; is a complex cortical dysplasia with other brain malformations
